# immune response-regulating signaling pathway (GO:0002764)

Organism: Homo sapiens
Source: miEAA, GO Annotations indirect mature

microRNAs (1):
- hsa-miR-124-3p
